microRNA set: GO0004047 aminomethyltransferase activity
Species: Mus musculus
Database: miEAA, miRWalk GO mature

microRNAs (2):
mmu-miR-7b-5p, mmu-miR-181a-5p
